# GO0003341 cilium movement

Organism: Homo sapiens
Source: miEAA, miRWalk GO mature

microRNAs (1):
hsa-miR-335-5p
